Organism: Homo sapiens
Source: Harmonizome dataset DisGeNET Gene-Disease Associations
Set type: disease
Association: gene-disease associations curated from genetic association studies
Measurement: genetic association by data aggregation from genome-wide association and other genetic association studies

Genes (20):
ALDOB, ATP6V0A4, ATP6V1B1, CA2, CYP11B2, EHHADH, FBN1, FOXI1, GATA3, MRGPRF, OCRL, OSGEP, PC, RBFOX2, SLC4A1, SLC4A4, SLC9A3, UQCC2, VAX2, WDR72

Gene list: Renal Tubular Acidosis
A renal tubular transport disease characterized by excess levels of acid in the blood, due to a failure of the kidneys to appropriately acidify the urine. (Human Disease Ontology, DOID_14219)
Link: https://www.disgenet.org/browser/0/1/0/C1849435
